Kinase: CLK3 (CDC like kinase 3)
Organism: Homo sapiens
Source: PTMsigDB
Category: kinase substrate sites from in vitro kinase-to-phosphosite screens

Substrates and sites (32):
- BCLAF1 (BCL2 associated transcription factor 1): S194; S317; S318
- CALU (calumenin): S69
- CDK12 (cyclin dependent kinase 12): S249
- CLK3 (CDC like kinase 3): S157; S165
- CNOT2 (CCR4-NOT transcription complex subunit 2): S242
- EIF2A (eukaryotic translation initiation factor 2A): S478; S481
- FIP1L1 (factor interacting with PAPOLA and CPSF1): T420
- FXR2 (FMR1 autosomal homolog 2): S620
- GPS1 (G protein pathway suppressor 1): S470
- HNRNPU (heterogeneous nuclear ribonucleoprotein U): S248
- JPH1 (junctophilin 1): S413
- KANK2 (KN motif and ankyrin repeat domains 2): S356
- KHDRBS1 (KH RNA binding domain containing, signal transduction associated 1): S29; T33
- LARP7 (La ribonucleoprotein 7, transcriptional regulator): S286
- LIMCH1 (LIM and calponin homology domains 1): S58; T56
- LSR (lipolysis stimulated lipoprotein receptor): S337
- MFAP1 (microfibril associated protein 1): S132; S133
- NMD3 (NMD3 ribosome export adaptor): S462
- OSBP (oxysterol binding protein): S190
- PGM2L1 (phosphoglucomutase 2 like 1): S175
- RANBP3 (RAN binding protein 3): T295
- RBBP6 (RB binding protein 6, ubiquitin ligase): S820; S827
- RPS11 (ribosomal protein S11): T15
- SREK1 (splicing regulatory glutamic acid and lysine rich protein 1): S171
- SRRM2 (serine/arginine repetitive matrix 2): S1648; S351; S353; S1539; S1542
- SRSF2 (serine and arginine rich splicing factor 2): S2
- SRSF3 (serine and arginine rich splicing factor 3): S5
- SRSF9 (serine and arginine rich splicing factor 9): S211; S216
- STRIP1 (striatin interacting protein 1): S335
- WAC (WW domain containing adaptor with coiled-coil): S422
- YTHDC1 (YTH N6-methyladenosine RNA binding protein C1): S308
- ZFP91 (ZFP91 zinc finger protein, atypical E3 ubiquitin ligase): S83
